microRNA set: Scn1a
Species: Mus musculus
Database: miEAA, miRTarBase mature

microRNAs (5):
- mmu-miR-425-5p
- mmu-miR-149-5p
- mmu-miR-340-5p
- mmu-miR-30e-5p
- mmu-miR-17-5p
